Gene set: thymus gland disease
Species: Homo sapiens
Database: Harmonizome dataset DISEASES Text-mining Gene-Disease Association Evidence Scores
Set type: disease
Association: gene-disease associations from automated text-mining of biomedical literature
Measurement: association by text-mining

Genes (25):
- TFAP2A (transcription factor AP-2 alpha)
- FOXN1 (forkhead box N1)
- XAF1 (XIAP associated factor 1)
- SYP (synaptophysin)
- CD5 (CD5 molecule)
- CD4 (CD4 molecule)
- CD7 (CD7 molecule)
- THY1 (Thy-1 cell surface antigen)
- CD99 (CD99 molecule (Xg blood group))
- CALCA (calcitonin related polypeptide alpha)
- PNP (purine nucleoside phosphorylase)
- CD79A (CD79a molecule)
- CALB2 (calbindin 2)
- NKX2-1 (NK2 homeobox 1)
- TSHR (thyroid stimulating hormone receptor)
- ADA (adenosine deaminase)
- B3GAT1 (beta-1,3-glucuronyltransferase 1)
- CD34 (CD34 molecule)
- BCL2 (BCL2 apoptosis regulator)
- CHGA (chromogranin A)
- DNTT (DNA nucleotidylexotransferase)
- FOXP3 (forkhead box P3)
- NOTCH1 (notch receptor 1)
- HLA-A (major histocompatibility complex, class I, A)
- CD19 (CD19 molecule)
